Organism: Candida albicans SC5314
Source: Gene Ontology annotations
Aspect: cellular component
Evidence codes: IBA biological aspect of ancestor; IEA electronic annotation

Genes annotated directly (4):
- TPS1: part of, IBA
- TPS3 (trehalose 6-phosphate synthase/phosphatase complex subunit): part of, IBA
- TPS2 (trehalose-phosphatase): part of, IBA
- NTH1 (alpha,alpha-trehalase NTH1): part of, IEA

GO term: alpha,alpha-trehalose-phosphate synthase complex (UDP-forming)
A protein complex that possesses alpha,alpha-trehalose-phosphate synthase (UDP-forming) and trehalose-phosphatase activities, and thus catalyzes two reactions in trehalose biosynthesis. In the complex identified in Saccharomyces, Tps1p has alpha,alpha-trehalose-phosphate synthase (UDP-forming) activity, Tps2p has trehalose 6-phosphate phosphatase activity; Tps3p is a regulatory subunit, and an additional subunit, Tsl1p, may be present.
Identifier: GO:0005946
Synonyms: trehalose-6-phosphate synthase complex; trehalose-6-phosphate synthase/phosphatase; UDP-glucose-glucosephosphate glucosyltransferase complex
Parent terms: is a transferase complex; part of cytoplasm
